Organism: Homo sapiens
Source: Harmonizome dataset GO Biological Process Annotations 2025
Set type: biological process
Association: gene-biological process associations from curated gene annotations
Measurement: association by literature curation

Genes (10):
- CDKN2A (cyclin dependent kinase inhibitor 2A)
- CLSTN1 (calsyntenin 1)
- FCAR (Fc alpha receptor)
- HCAR2 (hydroxycarboxylic acid receptor 2)
- LGALS9 (galectin 9)
- LYN (LYN proto-oncogene, Src family tyrosine kinase)
- MEF2C (myocyte enhancer factor 2C)
- PIK3CB (phosphatidylinositol-4,5-bisphosphate 3-kinase catalytic subunit beta)
- RAPGEF2 (Rap guanine nucleotide exchange factor 2)
- SIRT1 (sirtuin 1)

Gene set: positive regulation of leukocyte apoptotic process
Any process that activates or increases the frequency, rate or extent of leukocyte apoptotic process. (Gene Ontology, GO_2000108)
Link: http://amigo.geneontology.org/amigo/term/GO:2000108
